15246160-table6
Homo sapiens, Harmonizome dataset GeneSigDB Published Gene Signatures

Study: PMID:15246160
Link: http://genesigdb.org/genesigdb/signaturedetail.jsp?signatureId=15246160-table6
Set type: PubMedID
Association: gene-PubMedID associations by PubMedID of publication reporting gene signature
Measurement: association by data aggregation

Genes (24):
ANXA1 AREG ATF3 AVP CD83 DUSP1 FLT3 FOSB FUS GADD45B H2AC19 H2AC8 HOPX IDS JUN KLF6 NR4A1 NR4A2 PTX3 RGS1 TMEM184B TNFAIP3 TSC22D3 ZEB1
